Gene set: Melphalan
Species: Homo sapiens
Database: Harmonizome dataset CTD Gene-Chemical Interactions
Description: A phenylalanine derivative comprising L-phenylalanine having [bis(2-chloroethyl)amino group at the 4-position on the phenyl ring. (Chemical Entities of Biological Interest Ontology, CHEBI_28876)
Link: http://ctdbase.org/detail.go?type=chem&acc=D008558
Set type: chemical
Association: gene-chemical associations by manual literature curation
Measurement: association by literature curation

Genes (37):
GSTP1, GSTM1, IL23A, VDAC1, GSTA3, CXCL12, DCN, BIRC5, MGST2, IL6, ALAD, TGFB1, BAK1, GSTA5, ABCC1, SMAD2, IL1B, ICAM1, BCHE, MAPK1, CAT, FANCG, CASP3, MAPK3, BCL2,
NPPB, CHUK, CD34, TNNI3, TXNRD1, CASP9, EDN1, CDA, CYP1A1, FANCC, CYP1A2, BAX
